Memory B cell - Blood
Homo sapiens, Enrichr library HuBMAP ASCTplusB augmented 2022

Set type: marker genes of a cell type
Resource: https://hubmapconsortium.github.io/ccf-asct-reporter/

Genes (103):
P2RX5, IGHV1-18, IGHV3-74, IGHG1, IGHV3-23, SEPTIN1, IGHV1-69-2, DEF6, IGHV4-39, IGKV1-9, IGLV3-21, JCHAIN, IGHV3-15, IGLV6-57, PAX5, IGHV1-46, IGHA1, CEACAM21, IGLV3-25, CD82, CD79A, FCRL1, TNFRSF13B, IGKV3-15, IGHV3-11,
IGHV2-5, TCL1A, IGLV8-61, IGLV3-10, IGHV1-24, CD3E, IGHV3-49, IGKV1D-39, IGHM, CPNE5, TRBC2, IGHGP, IGLV7-43, CD27, BLK, IGKV1-16, TNFRSF17, IGHV1-2, KLHL14, IGHV4-59, IGKV2-30, CORO1A, IGHV3-33, IGLV4-69, IGLV1-51,
IGHV3-21, IGLV3-1, IGLV7-46, FCRLA, IGHV4-34, IGHG4, JAK3, IGKC, IGHV3-30, TBC1D10C, CH17-60O17.5, IGKV2-24, IGLV1-47, SELL, VPREB3, IGLV1-44, IGKV2D-29, IGHD, IGHV3-48, IGLV2-23, IGHG3, IGLC2, IGKV1-17, IGLC3, CD22,
CD19, IGHV5-51, IGKV3-11, MS4A1, IGLL5, IGLV3-19, PNOC, IGLV2-14, FCRL2, IGKV3-20, ACAP1, IGLV2-8, IGLC1, IGKV1-5, IGKV1-12, IGLV1-40, IGHV3-7, CD79B, IGKV1-8, IGKV4-1, IGLV2-11, IGKV1-6, LCK, IGHA2, IGKV1-27,
FGD3, IGHG2, RASGRP2
